Organism: Drosophila melanogaster
Source: Alliance of Genome Resources disease annotations
Evidence codes: IEA electronic annotation

Associated genes (19):
- hop (hopscotch): implicated via orthology, IEA based on JAK2 (Hsa)
- spo (spook): implicated via orthology, IEA based on CYP1A1 (Hsa)
- Tl (Toll): marker via orthology, IEA based on TLR4 (Hsa)
- Tehao (tehao): marker via orthology, IEA based on TLR4 (Hsa)
- Kdm5 (Lysine demethylase 5): implicated via orthology, IEA based on KDM5A (Hsa)
- Acer (Angiotensin-converting enzyme-related): implicated via orthology, IEA based on ACE (Hsa)
- CG7560 (uncharacterized protein): implicated via orthology, IEA based on MTHFR (Hsa)
- Ance-3 (Ance-3): implicated via orthology, IEA based on ACE (Hsa)
- Ance (Angiotensin converting enzyme): implicated via orthology, IEA based on ACE (Hsa)
- CG34355 (uncharacterized protein): marker via orthology, IEA based on THBD (Hsa)
- Ance-2 (Ance-2): implicated via orthology, IEA based on ACE (Hsa)
- Ance-4 (Ance-4): implicated via orthology, IEA based on ACE (Hsa)
- knk (knickkopf): marker via orthology, IEA based on THBD (Hsa)
- Prosbeta1 (Proteasome beta1 subunit): implicated via orthology, IEA based on PSMB9 (Hsa)
- Ance-5 (Ance-5): implicated via orthology, IEA based on ACE (Hsa)
- pll (pelle): implicated via orthology, IEA based on IRAK1 (Hsa)
- CG7497 (uncharacterized protein): implicated via orthology, IEA based on PTGER4 (Hsa)
- spok (spookier): implicated via orthology, IEA based on CYP1A1 (Hsa)
- CG6938 (uncharacterized protein): implicated via orthology, IEA based on ANO6 (Hsa)

Disease: ankylosing spondylitis
An arthritis that results in inflammation in the joints of the spine and pelvis. The disease has symptom pain, has symptom stiffness in the spine, has symptom stiffness in the neck, has symptom stiffness in the hips, has symptom stiffness in the jaw and has symptom stiffness in the rib cage.
Identifier: DOID:7147
Synonyms: ankylosing spondylarthritides; ankylosing spondylarthritis; ankylosing spondyloarthritides; ankylosing spondyloarthritis; Bechterew's disease; Bechterew Disease
Parent terms: is a autoimmune disease of musculoskeletal system; is a ankylosis; is a primary immunodeficiency disease; is a spondylitis; is a arthritis
